Organism: Homo sapiens
Source: miEAA, NPInter mature

microRNAs (12):
- hsa-miR-1249-3p
- hsa-miR-378a-5p
- hsa-miR-378b
- hsa-miR-378c
- hsa-miR-378d
- hsa-miR-378e
- hsa-miR-378f
- hsa-miR-378h
- hsa-miR-378i
- hsa-miR-422a
- hsa-miR-615-3p
- hsa-miR-652-3p

microRNA set: NONHSAG043790
